Organism: Drosophila melanogaster
Source: Alliance of Genome Resources curated wild-type expression

Genes expressed here (2):
- e (ebony): (pharate adult stage, immunohistochemistry) PMID:19715698
- Crys (Crystallin): (adult stage, immuno EM) PMID:1400628; (pharate adult stage P15(i), immuno EM) PMID:1400628

Further genes annotated to more specific terms (2):
- trp (transient receptor potential)
- retinin (retinin)

Structure: lens
Lens of the adult eye. It is composed of the outer cornea and underlying pseudocone layer.
Identifier: FBbt:00004199
Synonyms: corneal lens
Parent terms: is a cuticular specialization; part of ommatidium
Child terms with annotated genes: cornea (3)
